Organism: Homo sapiens
Source: miEAA, NPInter mature

microRNAs (38):
- hsa-miR-1197
- hsa-miR-1208
- hsa-miR-1267
- hsa-miR-130a-3p
- hsa-miR-130b-3p
- hsa-miR-141-3p
- hsa-miR-148a-3p
- hsa-miR-148b-3p
- hsa-miR-152-3p
- hsa-miR-19a-3p
- hsa-miR-19b-1-5p
- hsa-miR-200b-3p
- hsa-miR-200c-3p
- hsa-miR-205-3p
- hsa-miR-300
- hsa-miR-301a-3p
- hsa-miR-301b-3p
- hsa-miR-30a-3p
- hsa-miR-30d-3p
- hsa-miR-30e-3p
- hsa-miR-3161
- hsa-miR-32-3p
- hsa-miR-335-3p
- hsa-miR-369-3p
- hsa-miR-381-3p
- hsa-miR-429
- hsa-miR-4295
- hsa-miR-454-3p
- hsa-miR-466
- hsa-miR-513a-3p
- hsa-miR-518a-3p
- hsa-miR-527
- hsa-miR-548m
- hsa-miR-551b-3p
- hsa-miR-577
- hsa-miR-579-3p
- hsa-miR-655-3p
- hsa-miR-767-3p

microRNA set: TMEM170A
